GLIOMA CELL
Homo sapiens, Enrichr library TISSUES Curated 2025

Set type: genes or proteins expressed in a tissue or cell type
Resource: https://tissues.jensenlab.org/Search

Genes (165):
AACS, ABCC6, AFG1L, AHCTF1, AIF1, AIPL1, ALPK3, AMOTL2, ANGPTL7, ANO2, APH1A, APH1B, APRT, ATP5F1A, BCL2L13, BLTP2, CAMKV, CAMSAP3, CAPN2, CARD9, CCDC25, CCDC28B, CCL2, CCND2, CCNDBP1,
CD44, CDHR1, CDK13, CDK15, CDK5RAP1, CDKN3, CELF3, CENPU, CEP83, CEP85, CHD6, CIZ1, CLU, CNTNAP3B, CTPS2, CUEDC2, CWF19L1, DCD, DCLRE1B, DDX1, DDX56, DNAJB11, DPP9, DXO, EEF2K,
EGLN3, ELAVL2, EPB41L5, FABP12, FAHD1, FAM234A, FGF9, GALNT14, GAPDH, GEMIN7, GLIPR1, GOLGB1, GPBP1, GSG1, HECTD4, HIF1A, HM13, HNRNPA2B1, HYOU1, IKBKG, JKAMP, KCNMA1, KHSRP, KIF13A, KIF4A,
LAPTM4B, LRRN2, MACROH2A1, MAGI1, MAP4K4, METTL2B, MICOS10-NBL1, MMD2, MOAP1, NANOS2, NDUFA2, NDUFB9, NLRP11, NR2E3, NRL, NT5DC2, NUDT6, NXPE3, PACC1, PATL1, PCLAF, PDCD4, PHAX, PHF20, PHLPP1,
PIGBOS1, PIGQ, POC1A, POU5F1B, PPP1R3B, PRDM2, PRKAG1, PROM1, PRPF31, PRRG1, PTBP2, PTPRF, PXMP2, RAX, RBP3, RELT, RFX4, RIN1, RNF13, RSPO4, RTBDN, SCG3, SDF2, SETX, SGK1,
SLC46A1, SLC4A11, SPC24, SPRED1, SPRED2, SRRM4, STRBP, TBC1D24, TEDC2, TFPT, TMED1, TMEM102, TMEM145, TNFRSF19, TNNC1, TP53, TPD52L2, TRAF4, TRIM24, TRIM29, TRIM47, TYW5, UBAC1, UBE2F, UBE2Z,
UBR7, UNC119, VCAN, VCP, VCPKMT, VEGFC, VTI1B, WDR62, XPO5, YY1AP1, ZCCHC17, ZIC4, ZNF124, ZNF195, ZNF74
